Organism: Homo sapiens
Source: Enrichr library Rummagene signatures
Set type: gene sets mined from supplementary tables of open-access papers
Resource: https://rummagene.com/

Labelled down (46):
- CRB3 (crumbs cell polarity complex component 3)
- GRHL2 (grainyhead like transcription factor 2)
- PRSS8 (serine protease 8)
- DSC2 (desmocollin 2)
- SCEL (sciellin)
- EPCAM (epithelial cell adhesion molecule)
- CDC50B (cell division cycle 50 P4-ATPase accessory subunit B)
- EPHA1 (EPH receptor A1)
- TSPAN1 (tetraspanin 1)
- ARHGAP8 (Rho GTPase activating protein 8)
- OVOL2 (ovo like zinc finger 2)
- MAPK13 (mitogen-activated protein kinase 13)
- F2RL1 (F2R like trypsin receptor 1)
- TMC6 (transmembrane channel like 6)
- KDF1 (keratinocyte differentiation factor 1)
- HOOK1 (hook microtubule tethering protein 1)
- MARVELD3 (MARVEL domain containing 3)
- ADAP1 (ArfGAP with dual PH domains 1)
- TP63 (tumor protein p63)
- ELMO3 (engulfment and cell motility 3)
- STARD10 (StAR related lipid transfer domain containing 10)
- GRB7 (growth factor receptor bound protein 7)
- KRTCAP3 (keratinocyte associated protein 3)
- EPS8L1 (EPS8 signaling adaptor L1)
- SYK (spleen associated tyrosine kinase)
- INAVA (innate immunity activator)
- CYB561 (cytochrome b561)
- MAP7 (microtubule associated protein 7)
- GJB3 (gap junction protein beta 3)
- PRRG2 (proline rich and Gla domain 2)
- LAD1 (ladinin 1)
- TMEM125 (transmembrane protein 125)
- TMC4 (transmembrane channel like 4)
- ESRP1 (epithelial splicing regulatory protein 1)
- MAL2 (mal, T cell differentiation protein 2)
- RAB25 (RAB25, member RAS oncogene family)
- PROM2 (prominin 2)
- SPINT1 (serine peptidase inhibitor, Kunitz type 1)
- S100A14 (S100 calcium binding protein A14)
- CLDN7 (claudin 7)
- ST14 (ST14 transmembrane serine protease matriptase)
- CDH1 (cadherin 1)
- FXYD3 (FXYD domain containing ion transport regulator 3)
- P2RY2 (purinergic receptor P2Y2)
- PKP3 (plakophilin 3)
- AP1M2 (adaptor related protein complex 1 subunit mu 2)

Set: PMC6145927-41467 2018 5729 MOESM6 ESM.xlsx-TF Activity Genesets-Larsen ZEB1 DN
Study: PMC6145927
